Organism: Homo sapiens
Source: Enrichr library Rummagene kinases
Set type: gene sets mined from supplementary tables of open-access papers
Resource: https://rummagene.com/

Genes (89):
- ADGRL2 (adhesion G protein-coupled receptor L2)
- ARHGDIA (Rho GDP dissociation inhibitor alpha)
- ASNS (asparagine synthetase (glutamine-hydrolyzing))
- ATP5MC1 (ATP synthase membrane subunit c locus 1)
- BACH2 (BACH transcriptional regulator 2)
- BCS1L (BCS1 ubiquinol-cytochrome c reductase complex chaperone)
- BLVRB (biliverdin reductase B)
- BOLA3 (bolA family member 3)
- BTRC (beta-transducin repeat containing E3 ubiquitin protein ligase)
- CAMLG (calcium modulating ligand)
- CD36 (CD36 molecule (CD36 blood group))
- CD68 (CD68 molecule)
- CEACAM1 (CEA cell adhesion molecule 1)
- CEACAM5 (CEA cell adhesion molecule 5)
- CEACAM6 (CEA cell adhesion molecule 6)
- CEACAM7 (CEA cell adhesion molecule 7)
- CENATAC (centrosomal AT-AC splicing factor)
- CRYL1 (crystallin lambda 1)
- CXCL9 (C-X-C motif chemokine ligand 9)
- DSG2 (desmoglein 2)
- ELOVL1 (ELOVL fatty acid elongase 1)
- ERBB3 (erb-b2 receptor tyrosine kinase 3)
- ERCC8 (ERCC excision repair 8, CSA ubiquitin ligase complex subunit)
- FCER1A (Fc epsilon receptor Ia)
- GADD45GIP1 (GADD45G interacting protein 1)
- GCN1 (GCN1 activator of EIF2AK4)
- GLCCI1 (glucocorticoid induced 1)
- GNE (glucosamine (UDP-N-acetyl)-2-epimerase/N-acetylmannosamine kinase)
- GRINA (glutamate ionotropic receptor NMDA type subunit associated protein 1)
- GTPBP3 (GTP binding protein 3, mitochondrial)
- HACD1 (3-hydroxyacyl-CoA dehydratase 1)
- HSPB6 (heat shock protein family B (small) member 6)
- HTRA2 (HtrA serine peptidase 2)
- IFT27 (intraflagellar transport 27)
- ISYNA1 (inositol-3-phosphate synthase 1)
- MAN2C1 (mannosidase alpha class 2C member 1)
- MECR (mitochondrial trans-2-enoyl-CoA reductase)
- MOGS (mannosyl-oligosaccharide glucosidase)
- MRPL35 (mitochondrial ribosomal protein L35)
- MS4A7 (membrane spanning 4-domains A7)
- MYO1D (myosin ID)
- NAALAD2 (N-acetylated alpha-linked acidic dipeptidase 2)
- NAPA (NSF attachment protein alpha)
- NMNAT1 (nicotinamide nucleotide adenylyltransferase 1)
- NOL9 (nucleolar protein 9)
- NR2F1 (nuclear receptor subfamily 2 group F member 1)
- NSF (N-ethylmaleimide sensitive factor, vesicle fusing ATPase)
- OSBPL2 (oxysterol binding protein like 2)
- PCYT1B (phosphate cytidylyltransferase 1B, choline)
- PER1 (period circadian regulator 1)
- PHLDA3 (pleckstrin homology like domain family A member 3)
- PITRM1 (pitrilysin metallopeptidase 1)
- PKLR (pyruvate kinase L/R)
- PML (PML nuclear body scaffold)
- POLB (DNA polymerase beta)
- PRICKLE1 (prickle planar cell polarity protein 1)
- PRNP (prion protein (Kanno blood group))
- PSEN2 (presenilin 2)
- PSG1 (pregnancy specific beta-1-glycoprotein 1)
- PSG3 (pregnancy specific beta-1-glycoprotein 3)
- PSG4 (pregnancy specific beta-1-glycoprotein 4)
- PSG6 (pregnancy specific beta-1-glycoprotein 6)
- PSG7 (pregnancy specific beta-1-glycoprotein 7)
- PSG8 (pregnancy specific beta-1-glycoprotein 8)
- PSG9 (pregnancy specific beta-1-glycoprotein 9)
- PSMD11 (proteasome 26S subunit, non-ATPase 11)
- PTGER2 (prostaglandin E receptor 2)
- RARB (retinoic acid receptor beta)
- RHOG (ras homolog family member G)
- RPUSD4 (RNA pseudouridine synthase D4)
- SEC24D (SEC24 homolog D, COPII component)
- SENP5 (SUMO specific peptidase 5)
- SERTAD2 (SERTA domain containing 2)
- SF3A2 (splicing factor 3a subunit 2)
- SIAH2 (siah E3 ubiquitin protein ligase 2)
- SLC14A1 (solute carrier family 14 member 1 (Kidd blood group))
- SLC40A1 (solute carrier family 40 member 1)
- SORBS1 (sorbin and SH3 domain containing 1)
- SRD5A3 (steroid 5 alpha-reductase 3)
- TCF19 (transcription factor 19)
- TMEM144 (transmembrane protein 144)
- TMEM81 (transmembrane protein 81)
- TNFAIP2 (TNF alpha induced protein 2)
- TNFAIP3 (TNF alpha induced protein 3)
- USPL1 (ubiquitin specific peptidase like 1)
- VEGFB (vascular endothelial growth factor B)
- ZFP36L1 (ZFP36 like 1 zinc finger CCCH-type)
- ZFPM1 (zinc finger protein, FOG family member 1)
- ZNRD2 (zinc ribbon domain containing 2)

Gene list: PMC3892968-supp Jem.20130736 JEM 20130736 TableS1.xlsx-Table 1-Table S1 Microarray Analysis Of The Differentially Expressed Genes In Msi2-deficient LSK Cells LCK
Study: PMC3892968
